Organism: Homo sapiens
Source: Enrichr library GO Biological Process 2026
Set type: genes annotated to a Gene Ontology biological process
Resource: http://www.geneontology.org/

Genes (18):
ASB7 CABIN1 CDK1 CDK2 HIRA HNRNPU LSM11 MBD3L2 MKI67 MLLT3 SETD1A SETD5 SSRP1 TAL1 TLK1 TLK2 UBN1 UBN2

Gene set: Regulation of Chromatin Organization (GO:1902275)
